DNA N6-methyladenine demethylase activity
Xenopus tropicalis, Gene Ontology annotations

Catalysis of the reaction: 2-oxoglutarate + an N6-methyl-2'-deoxyadenosine in DNA + O2 = a 2'-deoxyadenosine in DNA + CO2 + formaldehyde + succinate.

Identifier: GO:0141131
Synonyms: DNA N(6)-methyladenine demethylase activity
Parent terms: is a 2-oxoglutarate-dependent dioxygenase activity; is a DNA demethylase activity
Aspect: molecular function
Evidence codes: IEA electronic annotation

Genes annotated directly (1):
- alkbh1 (alkB homolog 1, histone H2A dioxygenase): enables, IEA
